# Pwp2p-containing subcomplex of 90S preribosome

Organism: Aspergillus nidulans FGSC A4
Source: Gene Ontology annotations
Aspect: cellular component
Evidence codes: IBA biological aspect of ancestor; IEA electronic annotation

A protein complex that forms a subcomplex of the 90S preribosome and can interact directly with the 5' External Transcribed Spacer (ETS) of the full length pre-rRNA transcript. In S. cerevisiae, it sediments at 25-30 S and is composed of Pwp2p, Dip2p, Utp21p, Utp13p, Utp18p, and Utp6p.

Genes annotated directly (5):
- ANIA_00305 (snoRNA-binding rRNA-processing protein DIP2): part of, IBA; IEA
- ANIA_05010 (snoRNA-binding rRNA-processing protein UTP6): part of, IBA
- ANIA_08183 (snoRNA-binding rRNA-processing protein PWP2): part of, IBA; IEA
- ANIA_07458 (WD40 repeat domain-containing protein): part of, IBA; IEA
- ANIA_08293 (rRNA-processing protein UTP21): part of, IBA

Identifier: GO:0034388
Synonyms: 25-30 S subcomplex of 90S preribosome; UTP-B complex
Parent terms: is a nuclear protein-containing complex; part of nucleolus; part of 90S preribosome
